# SK&F-86466

Organism: Homo sapiens
Source: Probes & Drugs

Targets (11):
- ADRA1A (adrenoceptor alpha 1A): biochemical pActivity 6.0; cellular pActivity 6.35
- ADRA1B (adrenoceptor alpha 1B): cellular pActivity 6.31
- ADRA1D (adrenoceptor alpha 1D): cellular pActivity 6.9
- ADRA2A (adrenoceptor alpha 2A): biochemical pActivity 7.78
- ADRA2B (adrenoceptor alpha 2B): biochemical pActivity 7.78
- ADRA2C (adrenoceptor alpha 2C): biochemical pActivity 7.78
- AMPC: biochemical pActivity 4.55
- CHRM1 (cholinergic receptor muscarinic 1): biochemical pActivity 4.7
- CYP2D6 (cytochrome P450 family 2 subfamily D member 6 (gene/pseudogene)): biochemical pActivity 4.5
- HTR1A (5-hydroxytryptamine receptor 1A): biochemical pActivity 7.0
- NPSR1 (neuropeptide S receptor 1): biochemical pActivity 4.6
